# embryonic cranial skeleton morphogenesis

Organism: Gallus gallus
Source: Gene Ontology annotations
Aspect: biological process
Evidence codes: IBA biological aspect of ancestor; IEA electronic annotation

The process in which the anatomical structures of the cranial skeleton are generated and organized during the embryonic phase.

Genes annotated directly (4):
- FGFR2 (fibroblast growth factor receptor 2): involved in, IEA
- TWIST1 (twist family bHLH transcription factor 1): involved in, IEA
- IRX5 (iroquois homeobox 5): involved in, IEA
- PDGFRA (platelet-derived growth factor receptor, alpha polypeptide): involved in, IBA

Further genes annotated to more specific terms (6):
- NIPBLZ (NIPBL cohesin loading factor Z)
- MTHFD1L (methylenetetrahydrofolate dehydrogenase (NADP+ dependent) 1 like)
- WNT11 (Wnt family member 11)
- NIPBL (NIPBL cohesin loading factor)
- LHX1 (LIM homeobox 1)
- HOXA1 (homeobox A1)

Identifier: GO:0048701
Synonyms: embryonic cranium morphogenesis
Parent terms: is a embryonic skeletal system morphogenesis; part of cranial skeletal system development
Child terms with annotated genes: embryonic neurocranium morphogenesis (2); embryonic viscerocranium morphogenesis (5)
